GO term: calmodulin-lysine N-methyltransferase activity
Species: Canis lupus familiaris
Database: Gene Ontology annotations
Description: Catalysis of the reaction: S-adenosyl-L-methionine + calmodulin L-lysine = S-adenosyl-L-homocysteine + calmodulin N6-methyl-L-lysine.
Identifier: GO:0018025
Parent terms: is a protein-lysine N-methyltransferase activity
Aspect: molecular function
Evidence codes: IBA biological aspect of ancestor; IEA electronic annotation

Genes annotated directly (1):
- CAMKMT (calmodulin-lysine N-methyltransferase): enables, IEA; IBA
